Organism: Homo sapiens
Source: Harmonizome dataset GO Biological Process Annotations
Set type: biological process
Association: gene-biological process associations from curated gene annotations
Measurement: association by literature curation

Genes (14):
ADA, NUDT7, HPRT1, AHCY, PNP, AMPD3, ENPP4, ADA2, NUDT18, NUDT9, MAPDA, NT5E, MLYCD, PRTFDC1

Gene list: purine nucleoside catabolic process
The chemical reactions and pathways resulting in the breakdown of purine nucleoside, one of a family of organic molecules consisting of a purine base covalently bonded to a sugar ribose (a ribonucleoside) or deoxyribose (a deoxyribonucleoside). (Gene Ontology, GO_0006152)
Link: http://amigo.geneontology.org/amigo/term/GO:0006152
